intracellular calcium ion homeostasis
Danio rerio, ZFIN single-gene phenotypes, by affected structure or process

A homeostatic process involved in the maintenance of a steady state level of calcium ions within a cell.

Identifier: GO:0006874
Synonyms: cellular calcium ion homeostasis
Parent terms: is a intracellular monoatomic cation homeostasis; is a calcium ion homeostasis
Child terms with annotated genes: endoplasmic reticulum calcium ion homeostasis (1); regulation of cytosolic calcium ion concentration (2); mitochondrial calcium ion homeostasis (1)
Aspect: biological process

Genes whose perturbation gives this phenotype (4):
- atp6v1aa (ATPase H+ transporting V1 subunit Aa): (disrupted) AB + MO1-atp6v1aa ZDB-PUB-070212-26
- dmd (dystrophin): (process quality) dmd<ta222a/ta222a> ZDB-PUB-140513-91
- foxi3a (forkhead box I3a): (disrupted) AB + MO4-foxi3a ZDB-PUB-070330-32
- wwox (WW domain containing oxidoreductase): (disrupted) WT + MO1-wwox ZDB-PUB-150205-9

Further genes annotated to more specific terms (3):
- mcu (mitochondrial calcium uniporter)
- grinaa (glutamate ionotropic receptor NMDA type subunit associated protein 1a)
- bcl2l16 (BCL2 like 16)
